positive regulation of glial cell differentiation
Drosophila melanogaster, Gene Ontology annotations

Any process that activates or increases the frequency, rate or extent of glia cell differentiation.

Identifier: GO:0045687
Synonyms: positive regulation of glia cell differentiation; positive regulation of neuroglia differentiation; up regulation of glial cell differentiation; up-regulation of glial cell differentiation; upregulation of glial cell differentiation
Parent terms: is a positive regulation of gliogenesis; is a regulation of glial cell differentiation
Regulates: positively regulates glial cell differentiation
Aspect: biological process
Evidence codes: IMP mutant phenotype

Genes annotated directly (2):
- gcm (glial cells missing): involved in, IMP PMID:21708145
- repo (reversed polarity): involved in, IMP PMID:30504274
